# familial cold autoinflammatory syndrome 3

Organism: Rattus norvegicus
Source: Rat Genome Database disease ontology annotations
Evidence codes: ISO sequence orthology

A familial cold autoinflammatory syndrome characterized by autosomal dominant inheritance of development of cutaneous urticaria, erythema and pruritus in response to cold exposure with. FCAS3 has material basis in heterozygous deletion within the PLCG2 gene on chromosome 16q.

Genes annotated directly (1):
- Plcg2 (phospholipase C, gamma 2): ISO from OMIM; ISO from ClinVar PMID:16199547

Identifier: DOID:0090064
Synonyms: FACU; familial atypical cold urticaria; FCAS3; phospholipase C gamma 2-associated antibody deficiency and immune dysregulation; PLAID; PLCG2-associated antibody deficiency and immune dysregulation
Parent terms: is a autosomal dominant disease; is a familial cold autoinflammatory syndrome; is a urticaria
